beta thalassemia
Homo sapiens, Alliance of Genome Resources disease annotations

A thalassemia characterized by the reduced or absent synthesis of the beta globin chains of hemoglobin.

Identifier: DOID:12241
Synonyms: Beta-thalassemia, lermontov type; beta thalassemias; beta Type Microcytemia; beta Type Microcytemias; beta Type Thalassemia; beta Type Thalassemias
Parent terms: is a thalassemia
Child terms with annotated genes: autosomal dominant beta thalassemia (1); beta-thalassemia major (2); delta beta-thalassemia (3); X-linked thrombocytopenia with beta-thalassemia (1)
Evidence codes: IAGP association of genotype and phenotype; IDA direct assay; IEA electronic annotation; IEP expression pattern; IMP mutant phenotype

Associated genes (23):
- APOE (apolipoprotein E): marker, IEP PMID:22705320
- HLA-DQB1 (major histocompatibility complex, class II, DQ beta 1): implicated, IAGP PMID:12513847
- HBD (hemoglobin subunit delta): implicated via orthology, IEA based on Hbb-b1 (Mmu)
- PON1 (paraoxonase 1): marker, IEP PMID:26608512
- IL6 (interleukin 6): marker, IEP PMID:23905873
- CFB (complement factor B): marker, IEP PMID:6914868
- GSTT1 (glutathione S-transferase theta 1): implicated, IAGP PMID:19838709
- HP (haptoglobin): marker, IEP PMID:22885163
- HAMP (hepcidin antimicrobial peptide): marker, IEP PMID:23905873
- GSR (glutathione-disulfide reductase): marker, IEP PMID:20126808
- COL1A1 (collagen type I alpha 1 chain): implicated, IAGP PMID:12803121
- IGFBP3 (insulin like growth factor binding protein 3): marker, IEP PMID:9666877
- TERT (telomerase reverse transcriptase): marker, IEP PMID:18466174
- HBS1L (HBS1 like translational GTPase): implicated, IAGP PMID:18839276
- GH1 (growth hormone 1): implicated, IDA PMID:2045623
- IL1A (interleukin 1 alpha): marker, IEP PMID:21576933
- HFE (homeostatic iron regulator): implicated, IAGP PMID:17160266; IAGP PMID:14703689
- BCL11A (BCL11 transcription factor A): implicated, IAGP PMID:22258351; IDA PMID:25574177; IAGP PMID:23541515; 1 more
- KLF1 (KLF transcription factor 1): implicated via orthology, IEA based on Klf1 (Mmu)
- TNF (tumor necrosis factor): implicated, IAGP PMID:19103526
- HBB (hemoglobin subunit beta): implicated, IMP PMID:16631345; IAGP PMID:6457059; IAGP PMID:6280057; 2 more | implicated via orthology, IEA based on Hbb-b1 (Mmu)
- APOB (apolipoprotein B): marker, IEP PMID:9180253
- GATA1 (GATA binding protein 1): implicated, IDA PMID:16696909

Shown not to apply (1):
- HFE : not implicated, IAGP PMID:17160266

Further genes annotated to more specific terms (3):
INS HBG1 HBG2
